Gene list: enteropathy
Species: Homo sapiens
Database: Harmonizome dataset GeneRIF Biological Term Annotations
Set type: biological term
Association: gene-biological term associations from literature-supported statements describing functions of genes
Measurement: association by literature curation

Genes (9):
CTLA4, DLG5, EPCAM, FOXP3, ITGB4, LRBA, SPINT2, USH1C, VIL1
